Organism: Mus musculus
Source: miEAA, miRTarBase mature

microRNAs (2):
- mmu-miR-299a-3p
- mmu-miR-703

microRNA set: Ttc32
